type 1 diabetes mellitus 12
Homo sapiens, Rat Genome Database disease ontology annotations

A type 1 diabetes mellitus that has material basis in mutation of the CTLA4 gene on chromosome 2q33.2.

Identifier: DOID:0110751
Synonyms: IDDM12; insulin-dependent diabetes mellitus 12; T1D12
Parent terms: is a type 1 diabetes mellitus
Evidence codes: IAGP association of genotype and phenotype

Genes annotated directly (1):
- CTLA4 (cytotoxic T-lymphocyte associated protein 4): IAGP from ClinVar PMID:25741868
